Organism: Schizosaccharomyces pombe
Source: Gene Ontology annotations
Aspect: molecular function
Evidence codes: EXP inferred from experiment; IBA biological aspect of ancestor; IEA electronic annotation; IMP mutant phenotype

Genes annotated directly (10):
- otg1 (alpha-1,3-galactosyltransferase Otg1): enables, IEA; IBA
- alg9 (mannosyltransferase complex subunit Alg9): enables, IMP PMID:34851357; IEA
- alg12 (dolichyl-P-Man:Man(7)GlcNAc(2)-PP-dolichyl-alpha-1,6-mannosyltransferase): enables, IMP PMID:34851357; IEA
- alg10 (dolichyl-phosphate-glucose--glycolipid alpha-glucosyltransferase Alg10): enables, IMP PMID:34851357
- alg3 (dolichol-P-Man-dependent alpha(1-3) mannosyltransferase Alg3): enables, IMP PMID:34851357
- alg8 (dolichyl glucosyltransferase Alg8): enables, IMP PMID:34851357
- ogm1 (ER membrane protein O-mannosyltransferase Ogm1): enables, EXP PMID:15809069
- otg2 (alpha-1,3-galactosyltransferase Otg2): enables, IBA
- ogm4 (ER membrane O-mannosyltransferase Ogm4): enables, EXP PMID:15809069
- otg3 (alpha-1,3-galactosyltransferase Otg3): enables, IBA

Genes annotated directly: enables, IEA (17):
- gpi10 (pig-B family GPI synthesis protein)
- smp3 (alpha-1,2-mannosyltransferase)
- ags1 (cell wall alpha-1,3-glucan synthase Ags1)
- mok12 (spore wall alpha-1,3-glucan synthase Mok12)
- alg11 (GDP-Man:Man3GlcNAc2-PP-Dol alpha-1,2-mannosyltransferase Alg11)
- mok14 (spore wall alpha-1,4-glucan synthase, meiotic Mok14)
- gmh6 (alpha-1,2-galactosyltransferase)
- gpi3 (pig-A family phosphatidylinositol N-acetylglucosaminyltransferase subunit Gpi3)
- alg2 (mannosyltransferase complex subunit Alg2)
- gmh4 (alpha-1,2-galactosyltransferase Gmh4)
- trp4 (phosphoribosylanthranilate transferase Trp4)
- mok11 (cell wall alpha-1,3-glucan synthase Mok11)
- gmh2 (alpha-1,2-galactosyltransferase Gmh2)
- gmh1 (alpha-1,2-galactosyltransferase Gmh1)
- gmh5 (alpha-1,2-galactosyltransferase)
- gmh3 (alpha-1,2-galactosyltransferase Gmh3)
- gma12 (Golgi alpha-1,2-galactosyltransferase Gma12)

Further genes annotated to more specific terms (63):
aah1, SPOM_SPBP23A10.11C, gpi18, alg1, omh1, pvg3, thi2, rit1, imt1, omh6, tps3, dpm1, qtr1, urk1, gpi14, ost3, gpi2, aur1, uck2, omh3, bgs4, och1, imt2, SPOM_SPAC1B3.01C, SPOM_SPAC227.19C,
gpt1, alg14, omh4, aah3, his1, SPOM_SPAC22F8.05, alg6, chs1, anp1, his4, chs2, imt3, urg2, mta1, omh2, mok13, apt1, mug84, tps1, alg13, SPOM_SPCC191.05C, omh5, aah2, alg5, ura5,
hpt1, qtr2, SPOM_SPAC1805.16C, gpi1, stt3, bgs2, ogm2, bgs1, mnn9, pvg2, gpi15, bgs3, ade4

GO term: glycosyltransferase activity
Catalysis of the transfer of a glycosyl group from one compound (donor) to another (acceptor).
Identifier: GO:0016757
Synonyms: transferase activity, transferring glycosyl groups; transglycosidase activity; transglycosylase activity
Parent terms: is a transferase activity
Child terms with annotated genes: UDP-glycosyltransferase activity (25); hexosyltransferase activity (72); pentosyltransferase activity (18)
